SUMO1P3 (Homo sapiens): relations recorded in curated interaction databases

SUMO1P3 interacts with EWSR1 (BioGRID) [PMID 24999758].